Transcription factor: ZEB2 (zinc finger E-box binding homeobox 2)
Species: Homo sapiens
Database: ChEA3 tissue library, ovary
Content: genes co-expressed with the factor in samples of this tissue

Co-expressed genes (300):
KLHL4, DPYSL3, DHCR24, APPL2, SLC47A1, TAB3, KIF13B, HSD11B1, NR5A2, SPHKAP, SLC46A3, ZFAND5, PRKAR2B, FKBP5, MAP3K5, TCAF1, SLC6A6, TNFSF11, GASK1B, PTGS2, TMEM229A, SMARCA1, FLRT2, ITPR1, RP11-1113L8.2,
STAR, TMEM200A, CUL4B, HSD3B2, CCDC69, RP11-815D16.1, PRKX, ALDH3A2, IL6ST, ACSL4, RTL9, RGL1, GREB1, GLDN, MGARP, RHOU, SORBS2, THBS4, RPL17P46, ARHGAP20, PCNX1, PXYLP1, LCN9, RUNX2, UGP2,
ALAD, HSD3BP1, PORCN, NOBOX, ADAMTS9, GATA6, MBOAT4, AADAC, PEG3, FHOD3, CPM, CCKBR, CMAS, TECRL, TGM4, NT5C1A, RAPGEF4, HPCAL4, SCARB1, TMX4, CYP11A1, NPY2R, ST3GAL4, MFSD6, NPTX2,
ECE1, C2CD2, FOS, RP5-1055C14.6, USP13, ELOVL5, ZNF189, INHA, C3orf36, CRISPLD2, DCAF12L2, JCAD, CYP51A1P2, PLP1, GATA4, ATP1A1, SETDB2, RP11-12D5.2, AMOTL1, CD99, SEMA3A, AOC3, WIPF3, PLA2G4A, FOXO1,
ACSS3, CTB-50E14.5, ADORA2BP1, MRO, AC013461.1, TMEM150C, FNDC4, AQP2, HS2ST1, GPC6, SRPX, TMEM229B, OCRL, WI2-1896O14.1, HDC, HSPG2, RP1-229K20.5, IRAK3, CITED1, PWWP3B, LINGO2, GREB1L, CHST3, ELK1, SLCO2A1,
ENTPD6, RDX, RAB11FIP3, SFRP5, SUN2, CSDC2, PRKCH, ADPRH, MCL1, BNIP3L, TRPC3, FOSB, SCD, PTPRN, ELAPOR2, MSMO1, PCSK6, RAB20, CST2, TCAF2P1, NREP, NUDT16, ACP3, ZNF275, LRRC8A,
STOM, MRAP, ME2, CYP2AB1P, CDC14B, JUN, KL, FLVCR2, AASS, HIF1A, KIAA1958, RP11-809N8.5, SDK1, RP11-217F16.1, CYP51A1, C1orf141, TMEM37, TMEM164, FUT4, LHCGR, GAPDHP74, HSD3BP2, ARHGEF6, PROK1, PPM1L,
FDX1, MMD, WDR44, GRAMD1B, NTS, SIMC1, WNK3, TCAF1P1, RNF14, SAMHD1, SMIM3, HMGCR, RP11-364B14.3, CSGALNACT1, PKP2, PPP1R15B, PSD3, RP11-3B12.4, HSPB3, SERINC3, PRRG1, PCGF5, C11orf96, MDFIC, EGR2,
ARHGAP6, BBS12, SMC6, ANKRD22, C1QTNF1, FGFBP2, EGR1, KLF6, LCT, MAN1A1, RP11-446H18.1, GSTA4, MERTK, NKAIN1, LRRC8C, UBR3, PTPRG, ACAN, GNS, MTCO1P39, GARIN4, ADAMTS1, MYO1B, PRKCA, ARHGAP42,
SRPX2, LRAT, VCF1, PHF10, GRB14, ANTXR2, NEK7, NSG1, ABCA8, NPR3, PTGES, PARM1, MPP1, NCOA1, CCDC85A, CHST7, WASF1, CITED2, ESYT2, BMP3, TOX2, AC110754.3, ITPRID2, HS3ST1, TBC1D9B,
PLEKHH1, DCAF8L2, SCML2P2, HMGCS1, FAM117B, CTC-459F4.8, TRBJ1-6, NECAB2, ABHD5, SOCS5, CCBE1, FGF12, NR4A1, PDE7B, GPC1, CELA2B, EGR4, UBE2FP1, FKBP11, ARHGAP31, ACE2, UNC5C, RP11-498D10.8, CLCN6, MTATP6P11,
RASD1, SYN1, PANX1, MOCOS, CCDC6, PGA5, CACNA1C, CTIF, LDLR, MCC, HSD17B1, SERINC1, RP11-764I5.1, DUOX2, DUSP6, RP11-155G14.5, PAM, LPL, MORF4L2, ZFP36, RHBDD2, NPY5R, RHOBTB1, FLNB, SMIM14
